TBA (source: memory B cells) (M152.2)
Homo sapiens, Blood transcription modules (Li and others, 2014)

Genes (18):
- ADAMTS20 (ADAM metallopeptidase with thrombospondin type 1 motif 20)
- AMER2 (APC membrane recruitment protein 2)
- BAGE (B melanoma antigen)
- C14orf91
- CYP4A22 (cytochrome P450 family 4 subfamily A member 22)
- GABRB1 (gamma-aminobutyric acid type A receptor subunit beta1)
- GYPA (glycophorin A (MNS blood group))
- HERC2P7 (HERC2 pseudogene 7)
- HTN1 (histatin 1)
- IFNA10 (interferon alpha 10)
- LOC100271840
- LOC100286993
- LOC51152
- MEFV (MEFV innate immunity regulator, pyrin)
- PPEF2 (protein phosphatase with EF-hand domain 2)
- TAT (tyrosine aminotransferase)
- TMEFF2 (transmembrane protein with EGF like and two follistatin like domains 2)
- ZPBP (zona pellucida binding protein)
